secondary active transmembrane transporter activity
Homo sapiens, Harmonizome dataset GO Molecular Function Annotations 2015

Catalysis of the transfer of a solute from one side of a membrane to the other, up its concentration gradient. The transporter binds the solute and undergoes a series of conformational changes. Transport works equally well in either direction and is driven by a chemiosmotic source of energy, not direct ATP coupling. Chemiosmotic sources of energy include uniport, symport or antiport. (Gene Ontology, GO_0015291)

Link: http://amigo.geneontology.org/amigo/term/GO:0015291
Set type: molecular function

Genes (189):
ANKH, CDH17, CLCN3, CLCN4, CLCN5, CLCN6, CLCN7, MCU, MFSD2A, SLC10A1, SLC10A2, SLC10A3, SLC10A4, SLC10A5, SLC10A6, SLC10A7, SLC11A1, SLC11A2, SLC12A1, SLC12A2, SLC12A3, SLC12A4, SLC12A5, SLC12A6, SLC12A7,
SLC12A8, SLC12A9, SLC13A1, SLC13A2, SLC13A3, SLC13A4, SLC13A5, SLC15A1, SLC15A2, SLC15A3, SLC15A4, SLC15A5, SLC16A1, SLC16A11, SLC16A12, SLC16A13, SLC16A14, SLC16A2, SLC16A3, SLC16A4, SLC16A5, SLC16A6, SLC16A7, SLC16A8, SLC16A9,
SLC17A1, SLC17A2, SLC17A3, SLC17A4, SLC17A5, SLC17A6, SLC17A7, SLC17A8, SLC1A1, SLC1A2, SLC1A3, SLC1A4, SLC1A5, SLC1A6, SLC1A7, SLC20A1, SLC20A2, SLC22A1, SLC22A11, SLC22A4, SLC22A5, SLC22A6, SLC22A7, SLC22A8, SLC22A9,
SLC23A1, SLC23A2, SLC24A1, SLC24A2, SLC24A3, SLC24A4, SLC24A5, SLC25A11, SLC25A16, SLC25A18, SLC25A22, SLC25A3, SLC25A6, SLC26A1, SLC26A10P, SLC26A11, SLC26A2, SLC26A3, SLC26A4, SLC26A5, SLC26A6, SLC26A7, SLC26A8, SLC26A9, SLC28A1,
SLC28A2, SLC28A3, SLC2A10, SLC2A9, SLC32A1, SLC33A1, SLC33A2, SLC34A1, SLC34A2, SLC34A3, SLC35A1, SLC35A2, SLC35A3, SLC35A4, SLC35A5, SLC36A1, SLC36A2, SLC36A3, SLC36A4, SLC38A1, SLC38A2, SLC38A3, SLC38A4, SLC3A2, SLC46A2,
SLC47A1, SLC47A2, SLC4A1, SLC4A10, SLC4A11, SLC4A2, SLC4A3, SLC4A4, SLC4A5, SLC4A7, SLC4A8, SLC4A9, SLC5A1, SLC5A11, SLC5A12, SLC5A2, SLC5A4, SLC5A5, SLC5A6, SLC5A7, SLC5A8, SLC60A2, SLC67A1, SLC6A1, SLC6A11,
SLC6A12, SLC6A13, SLC6A14, SLC6A15, SLC6A16, SLC6A17, SLC6A18, SLC6A19, SLC6A2, SLC6A20, SLC6A3, SLC6A4, SLC6A5, SLC6A6, SLC6A7, SLC6A8, SLC6A9, SLC7A11, SLC7A6, SLC8A1, SLC8A2, SLC8A3, SLC8B1, SLC9A1, SLC9A2,
SLC9A3, SLC9A4, SLC9A5, SLC9A6, SLC9A7, SLC9A8, SLC9A9, SLC9B1, SLC9B2, SLC9C1, SLC9C2, SLC9D1, SLCO1B1, SLCO2B1
